Organism: Candida albicans SC5314
Source: Gene Ontology annotations
Aspect: biological process
Evidence codes: IBA biological aspect of ancestor; IMP mutant phenotype; ISO sequence orthology

Genes annotated directly (5):
- PEX1 (AAA family ATPase peroxin 1): acts upstream of or within, IMP PMID:27473887 | involved in, IBA
- PEX12 (ubiquitin-protein ligase peroxin 12): acts upstream of or within, ISO PMID:16978390 | involved in, IBA
- PEX5 (Pex5p): acts upstream of or within, IMP PMID:18832312
- PEX13 (peroxin): acts upstream of or within, IMP PMID:18832312
- PEX2 (ubiquitin-protein ligase peroxin 2): acts upstream of or within, ISO PMID:16978390

Genes annotated directly: involved in, IBA (5):
CAALFM_C400320CA CAALFM_C405810WA DJP1 PEX6 PEX7

Further genes annotated to more specific terms (3):
CAALFM_C602020CA PEX14 PEX4

GO term: protein import into peroxisome matrix
The import of proteins into the peroxisomal matrix. A peroxisome targeting signal (PTS) binds to a soluble receptor protein in the cytosol, and the resulting complex then binds to a receptor protein in the peroxisome membrane and is imported. The cargo protein is then released into the peroxisome matrix.
Identifier: GO:0016558
Synonyms: peroxisome matrix protein import; protein transport to peroxisome matrix
Parent terms: is a peroxisomal membrane transport; is a protein transmembrane import into intracellular organelle; is a protein localization to peroxisome; is a establishment of protein localization to peroxisome
Child terms with annotated genes: protein import into peroxisome matrix, docking (5); protein import into peroxisome matrix, translocation (2); protein import into peroxisome matrix, receptor recycling (3)
